Organism: Homo sapiens
Source: GenCC gene-disease validity submissions

Genes (2):
- EDA (ectodysplasin A): strong (x-linked, Labcorp Genetics (formerly Invitae)) PMID:8696334 PMID:9371801; supportive (x-linked, Orphanet); definitive (x-linked, G2P) PMID:8696334 PMID:9507389; strong (x-linked, PanelApp Australia) PMID:8696334 PMID:9507389; 1 more
- EDA2R (ectodysplasin A2 receptor): supportive (x-linked, Orphanet) PMID:22889853

Disease: X-linked hypohidrotic ectodermal dysplasia
Identifier: MONDO:0010585
